DLX6 (Homo sapiens): relations recorded in curated interaction databases

DLX6 interacts with ATG7 (BioGRID) [PMID 33961781]; CALCA (BioGRID) [PMID 33961781]; CBX5 (BioGRID) [PMID 33961781]; CFTR (IntAct) [PMID 35156780]; CHMP1A (BioGRID) [PMID 33961781]; COIL (BioGRID) [PMID 34079125]; CSTF1 (BioGRID) [PMID 33961781]; DCAF5 (BioGRID) [PMID 33961781]; DTX2 (BioGRID) [PMID 35198878]; EEF1A2 (BioGRID) [PMID 33961781]; GIP (BioGRID) [PMID 33961781]; GNB1L (BioGRID) [PMID 33961781]; GRHL1 (IntAct) [PMID 35013237]; H3-3A (BioGRID) [PMID 36089195]; H3-3B (BioGRID) [PMID 36089195]; HSP90AA1 (BioGRID) [PMID 22939624]; HSP90AB1 (IntAct) [PMID 22939624]; IP6K1 (BioGRID) [PMID 33961781]; KLHL42 (BioGRID) [PMID 33961781]; LACRT (BioGRID) [PMID 33961781]; MAPK14 (BioGRID) [PMID 33961781]; MYCN (BioGRID) [PMID 35013218]; PARP2 (BioGRID) [PMID 33961781]; PAXX (BioGRID) [PMID 33961781]; RBPJ (BioGRID) [PMID 36129980].
DLX6 interacts with RNASEH2C (BioGRID) [PMID 33961781]; SCGB2A1 (BioGRID) [PMID 33961781]; SEMG1 (BioGRID) [PMID 33961781]; SEMG2 (BioGRID) [PMID 33961781]; SP7 (IntAct/BioGRID) [PMID 35140242]; SUPT16H (BioGRID) [PMID 33961781]; TTC9C (BioGRID) [PMID 33961781]; USP44 (BioGRID) [PMID 32076268]; XRCC1 (BioGRID) [PMID 33961781].